# transition metal ion binding (GO:0046914)

Organism: Caenorhabditis elegans
Source: WormEnrichr library GO Molecular Function AutoRIF
Set type: genes linked to the term through PubMed papers that mention both

Genes (9):
crn-4, fpn-1.1, clh-3, cdf-2, glb-33, asp-7, F21D5.3, ttm-1, daf-16
